elt-1 (GATA-type domain-containing protein;Transcription factor elt-1)
Caenorhabditis elegans, GTRD 18.06

Method: at least one ChIP-seq meta-cluster of the factor in the promoter, -1000 to +100 bp from the transcription start site

Bound genes (2500):
21ur-10079, 21ur-10101, 21ur-10110, 21ur-10291, 21ur-10311, 21ur-10325, 21ur-10348, 21ur-10352, 21ur-10386, 21ur-1041, 21ur-10429, 21ur-10433, 21ur-1048, 21ur-1050, 21ur-10547, 21ur-1055, 21ur-10600, 21ur-10622, 21ur-10835, 21ur-10890, 21ur-10927, 21ur-11018, 21ur-11069, 21ur-11079, 21ur-11110,
21ur-11143, 21ur-11187, 21ur-11417, 21ur-11559, 21ur-11631, 21ur-11653, 21ur-11752, 21ur-11780, 21ur-12013, 21ur-12032, 21ur-12119, 21ur-12182, 21ur-12279, 21ur-12286, 21ur-12293, 21ur-12321, 21ur-12466, 21ur-1247, 21ur-12476, 21ur-12496, 21ur-1261, 21ur-1264, 21ur-12798, 21ur-12807, 21ur-12918,
21ur-12994, 21ur-13, 21ur-13081, 21ur-13200, 21ur-13214, 21ur-13221, 21ur-13302, 21ur-13533, 21ur-1359, 21ur-13612, 21ur-13616, 21ur-13707, 21ur-13737, 21ur-13751, 21ur-13784, 21ur-13802, 21ur-13845, 21ur-13850, 21ur-13952, 21ur-13979, 21ur-14027, 21ur-14085, 21ur-14134, 21ur-14141, 21ur-14253,
21ur-14265, 21ur-14312, 21ur-14332, 21ur-14338, 21ur-14492, 21ur-14546, 21ur-14578, 21ur-14585, 21ur-14590, 21ur-14650, 21ur-14806, 21ur-14817, 21ur-14836, 21ur-14870, 21ur-14989, 21ur-15008, 21ur-15024, 21ur-15032, 21ur-15099, 21ur-15152, 21ur-15210, 21ur-1525, 21ur-15293, 21ur-15304, 21ur-15522,
21ur-15538, 21ur-15550, 21ur-15640, 21ur-15642, 21ur-1572, 21ur-1580, 21ur-1581, 21ur-1591, 21ur-1645, 21ur-1722, 21ur-1774, 21ur-1800, 21ur-1802, 21ur-1864, 21ur-1908, 21ur-2021, 21ur-2090, 21ur-2138, 21ur-2258, 21ur-2361, 21ur-2369, 21ur-2462, 21ur-2469, 21ur-2559, 21ur-2607,
21ur-2771, 21ur-2805, 21ur-3047, 21ur-3280, 21ur-3310, 21ur-3433, 21ur-3502, 21ur-3533, 21ur-3655, 21ur-3745, 21ur-3824, 21ur-3828, 21ur-3880, 21ur-3959, 21ur-3995, 21ur-4098, 21ur-4138, 21ur-4176, 21ur-4224, 21ur-4225, 21ur-4452, 21ur-4553, 21ur-4612, 21ur-4851, 21ur-4977,
21ur-5, 21ur-5007, 21ur-5015, 21ur-5146, 21ur-5199, 21ur-5206, 21ur-5246, 21ur-535, 21ur-5362, 21ur-541, 21ur-5498, 21ur-5538, 21ur-5618, 21ur-5629, 21ur-5664, 21ur-568, 21ur-5714, 21ur-5874, 21ur-592, 21ur-5966, 21ur-602, 21ur-6160, 21ur-6302, 21ur-6335, 21ur-6522,
21ur-6679, 21ur-6715, 21ur-6742, 21ur-6865, 21ur-7020, 21ur-7093, 21ur-7159, 21ur-7191, 21ur-7261, 21ur-7330, 21ur-7428, 21ur-7430, 21ur-7512, 21ur-7732, 21ur-7747, 21ur-7825, 21ur-7869, 21ur-8108, 21ur-8175, 21ur-8181, 21ur-8265, 21ur-8297, 21ur-8306, 21ur-8313, 21ur-8439,
21ur-8457, 21ur-8481, 21ur-8484, 21ur-8595, 21ur-8682, 21ur-8766, 21ur-8802, 21ur-883, 21ur-8841, 21ur-8846, 21ur-886, 21ur-8870, 21ur-8889, 21ur-8958, 21ur-9004, 21ur-9015, 21ur-9034, 21ur-9094, 21ur-9135, 21ur-936, 21ur-9365, 21ur-941, 21ur-944, 21ur-9560, 21ur-9612,
21ur-9621, 21ur-9730, 21ur-9775, aak-2, aakb-2, aakg-5, aars-1, aat-3, abcf-2, acly-2, aco-1, aco-2, acr-14, acs-13, acs-2, acsd-1, act-1, act-2, acy-1, adh-5, adk-1, adm-2, afmd-1, agt-2, AH10.8,
AH9.7, ahcy-1, ain-1, ajm-1, akap-1, akap-17A, akt-2, alg-1, alg-2, alg-5, algn-10, algn-13, alh-1, alh-3, alh-9, anr-23, ant-1.1, apa-2, apb-1, apd-3, aps-2, apt-9, aqp-1, aqp-8, arf-1,
arrd-19, arrd-21, asb-2, ash-2, atad-3, atf-6, atf-7, atgl-1, atp-1, atp-2, atp-5, attf-2, atx-2, B0001.10, B0024.3, B0034.11, B0041.8, B0041.9, B0284.3, B0284.7, B0310.12, B0310.2, B0334.12, B0334.13, B0336.12,
B0336.15, B0353.1, B0361.9, B0379.6, B0393.10, B0393.12, B0414.10, B0414.11, B0432.10, B0457.14, B0457.15, B0457.4, B0491.6, B0495.9, B0523.6, B0546.4, bag-1, bah-1, bah-2, bath-42, BE10.7, bet-2, bgnt-1.3, bgnt-1.6, bop-1,
bpnt-1, bra-2, btbd-10, bud-31, bus-17, C01B7.10, C01C4.3, C01F1.6, C01G6.3, C01H6.10, C01H6.8, C02B10.71, C02B4.8, C02B4.t2, C02C6.7, C02E7.17, C02E7.6, C02E7.7, C02H7.4, C03A3.7, C03C10.10, C03E10.8, C04A11.7, C04A11.t1, C04A2.10,
C04A2.14, C04A2.16, C04A2.8, C04A2.9, C04C11.8, C04E12.10, C04E12.6, C04E7.7, C04E7.t1, C05A9.9, C05B10.19, C05C10.2, C05C10.3, C05C8.7, C05C9.11, C05C9.14, C05D12.11, C05D2.12, C05D2.13, C05E7.5, C05G6.t1, C06A1.9, C06A5.3, C06A6.14, C06A6.2,
C06A8.14, C06A8.15, C06A8.17, C06E1.13, C06E2.14, C06E2.5, C06E2.9, C06G1.14, C06G1.t1, C07A12.11, C07A12.12, C07A12.13, C07A12.15, C07A12.17, C07A12.18, C07A12.9, C07A9.9, C07G1.10, C07H6.12, C07H6.2, C08B11.13, C08D8.3, C08D8.6, C08E8.12, C08F11.12,
C08F8.13, C08F8.9, C08H9.16, C09D8.11, C09E7.7, C09H10.11, C09H10.13, C10F3.15, C10G11.13, C10G11.6, C12C8.8, C12D8.9, C13G5.2, C13G5.3, C14A11.9, C14B4.2, C14B9.10, C14C10.8, C14C6.3, C14F11.14, C14F5.10, C14F5.9, C14H10.2, C14H10.3, C14H10.6,
C15A11.7, C15C6.1, C15C7.10, C15C8.11, C15C8.4, C15C8.5, C15H7.10, C15H9.5, C16A11.2, C16C10.4, C16C2.7, C16D9.11, C16E9.23, C17A2.3, C17A2.4, C17A2.6, C17A2.7, C17B7.5, C17C3.22, C17C3.23, C17G1.9, C17G10.14, C17H12.10, C17H12.2, C18A11.13,
C18A3.24, C18B12.4, C18B12.9, C18B2.4, C18D11.3, C18E9.5, C18F3.12, C18H7.16, C23F12.6, C23G10.5, C24D10.4, C24D10.47, C24D10.6, C24G6.10, C24G6.12, C24H11.11, C24H12.4, C25A1.16, C25A11.10, C25E10.12, C25F6.10, C25F6.12, C25F6.15, C25F6.29, C25F6.9,
C26B2.12, C26B9.3, C26C6.12, C26C6.13, C26C6.14, C26D10.4, C26D10.8, C26F1.13, C26F1.14, C26F1.3, C27C12.1, C27C12.4, C27D6.14, C27D8.3, C27H6.5, C28G1.2, C28G1.9, C28G1.t1, C29E6.14, C29E6.17, C30C11.14, C31H2.13, C31H2.7, C32A3.6, C32D5.11,
C33A11.2, C33A11.t1, C33B4.2, C33D9.3, C33F10.16, C33G3.12, C33G3.t2, C33H5.1, C34B4.10, C34B4.13, C34B4.2, C34C12.2, C34C12.8, C34D1.4, C34E10.10, C34F11.10, C34F11.12, C34F11.15, C34G6.10, C34G6.11, C35A5.6, C35B8.6, C35E7.10, C35E7.7, C36B7.6,
C36F7.14, C36F7.21, C36F7.23, C37A2.8, C37A2.t1, C38H2.3, C39D10.8, C39F7.5, C39F7.7, C40A11.7, C43F9.15, C44B9.3, C44C1.1, C44C10.10, C44C10.5, C44H4.12, C45B2.13, C45B2.9, C47A4.1, C47C12.8, C47D12.9, C47E8.4, C47G2.16, C47G2.4, C47G2.6,
C48G7.4, C49A9.10, C49D10.7, C50B6.3, C50B6.9, C50E3.13, C51F7.3, C51F7.4, C52B11.6, C52B11.7, C52E2.3, C52E4.13, C52E4.14, C52E4.15, C52E4.8, C53B7.8, C53C7.t1, C53C7.t2, C54C8.3, C54D2.14, C54E4.5, C54H2.10, C55C3.72, C56C10.15, C56E10.5,
C56E6.11, C56E6.2, C56E6.7, C56G2.21, cap-2, car-1, catp-7, cblc-1, cbp-1, cbs-1, ccar-1, ccdc-47, cct-1, cct-8, ccz-1, cdc-14, cdc-48.1, cdh-10, cdk-4, cdk-5, cdk-7, cdr-7, cebp-1, cec-5, ced-5,
ced-9, ceh-13, ceh-20, ceh-38, cept-2, cert-1, cest-24, cgh-1, chd-7, che-14, chmp-7, cht-1, chtb-3, clec-196, clec-234, clec-53, clp-4, cls-2, clsp-1, clu-1, cmtr-1, cnc-3, cnc-4, cnk-1, cnnm-2,
coa-5, cogc-2, col-10, col-102, col-107, col-117, col-121, col-130, col-154, col-167, col-172, col-174, col-3, col-38, col-40, col-62, col-63, col-65, col-76, col-77, col-93, copz-1, cox-5A, cox-5B, cox-6B,
cox-6C, cpf-2, cpg-24, cpg-7, cpn-3, cpna-5, cpsf-1, cpt-2, cpz-2, crh-1, crh-2, crt-1, ctf-4, ctg-1, cth-1, cts-1, cut-2, cutl-2, cutl-8, cwf-19L2, cyc-1, cyc-2.1, cye-1, cyn-1, cyn-11,
cyn-3, cyn-4, cyp-13A2, cyp-14A5, cyp-34A1, cysl-2, D1007.20, D1007.22, D2013.11, D2021.5, D2021.6, D2096.14, dab-1, dad-1, daf-14, dao-3, dap-1, dbd-2, dct-6, ddo-2, ddp-1, ddr-2, ddx-15, dhhc-14, dhs-4,
dhs-8, din-1, DL2.2, dlc-1, dld-1, dlg-1, dnc-1, dnj-13, dnj-14, dnj-19, dnj-20, dnj-22, dnj-28, dnj-7, dnj-9, dnsn-1, dph-2, dpm-3, dpy-10, dpy-14, dpy-17, dpy-20, dpy-23, dpy-3, dpy-30,
dpy-5, dpy-7, drap-1, drr-2, dsl-3, dsl-7, dtmk-1, dvc-1, E01G4.3, E02D9.1, E02H1.1, E03A3.11, E03H4.11, ears-2, eat-16, ech-2, ech-5, ecps-1, eef-1A.1, eef-1A.2, eef-1B.1, eef-1G, eef-2, eel-1, eelo-2,
EGAP1.1, EGAP4.1, egg-5, egl-30, egl-44, eif-3.B, eif-3.C, eif-3.J, ekl-4, elb-1, elt-1, emb-1, emb-27, emr-1, enee-1, enpl-1, eor-2, epc-1, epg-7, epg-9, epn-1, erfa-3, etfb-1, etr-1, F01D4.5,
F01G10.10, F01G4.6, F02C12.3, F02D8.8, F02E9.5, F07A11.10, F07A11.15, F07A11.5, F07A11.9, F07C6.4, F07E5.5, F07H5.4, F07H5.5, F08F1.t1, F08F3.12, F08G12.3, F08G2.13, F08G2.5, F08G5.10, F08G5.12, F09A5.11, F09A5.3, F09C8.2, F09E10.10, F09E10.14,
F09E5.3, F09F7.5, F09F7.6, F09G2.14, F09G2.2, F10C1.15, F10E9.11, F10E9.13, F10E9.14, F10E9.16, F10E9.19, F10E9.20, F10E9.21, F10E9.22, F10E9.23, F10E9.3, F10E9.4, F10E9.5, F10E9.7, F11A10.9, F11C1.11, F11C1.13, F11C1.16, F11D5.1, F11D5.14,
F11D5.16, F11D5.33, F12A10.11, F12A10.12, F12A10.8, F12F6.13, F12F6.14, F12F6.15, F13A7.11, F13A7.12, F13A7.14, F13B9.2, F13B9.9, F13C5.2, F13D11.22, F13E6.1, F13E9.13, F13E9.20, F13H6.20, F13H6.22, F13H6.25, F13H6.26, F13H6.27, F13H6.6, F14B6.4,
F14F3.10, F14F3.14, F14F7.t1, F14H8.10, F15B9.11, F15G9.8, F15G9.t1, F15G9.t2, F16A11.5, F16B12.6, F16F9.4, F16H6.7, F17C11.15, F17C11.24, F17C8.10, F17E5.2, F18A11.10, F18A11.11, F18A11.8, F18H3.1, F18H3.4, F18H3.7, F19B10.1, F19C6.11, F21A9.2,
F21C10.10, F21F3.7, F22B5.4, F22E12.10, F22E12.9, F23H11.5, F23H12.20, F25B4.4, F25B5.3, F25B5.6, F25B5.8, F25D1.11, F25D7.8, F25E5.1, F25E5.8, F26A10.20, F26A3.4, F26C11.5, F26E4.14, F26E4.16, F26F12.11, F26F12.15, F26F12.3, F26F4.14, F26G1.14,
F26G1.2, F27D4.10, F27E11.6, F27E11.t1, F28A12.5, F28A12.7, F28A12.8, F28B4.7, F28C10.3, F28D1.13, F28E10.1, F28F9.3, F28G4.2, F28H1.1, F28H6.7, F28H6.9, F28H6.t1, F29B9.11, F29C4.12, F29C4.9, F30H5.4, F31A3.3, F31A3.6, F31E8.10, F31E8.12,
F31E8.13, F31E8.14, F31E8.15, F31E8.16, F31E8.20, F31E8.21, F31E8.8, F31F7.5, F31F7.6, F32A11.1, F32B4.12, F32D1.3, F32D8.13, F32D8.14, F32D8.17, F32D8.5, F32H2.13, F32H2.6, F32H2.8, F32H5.1, F32H5.3, F32H5.8, F33A8.11, F33C8.7, F33C8.9,
F33G12.t1, F35C12.5, F35C12.6, F35D2.16, F35F10.1, F36A2.7, F36A2.9, F36H1.17, F36H5.10, F36H5.16, F36H5.17, F37A8.7, F37C4.4, F37F2.2, F37F2.4, F37H8.10, F37H8.8, F38A3.4, F38B6.18, F38B6.24, F38B7.15, F38B7.16, F38B7.2, F38E11.10, F38E11.14,
F38E11.9, F38E9.8, F38H4.15, F39B2.14, F39C12.1, F39C12.6, F39G3.3, F39H11.1, F40F11.3, F40F11.5, F40F11.6, F40F9.14, F40F9.15, F41C6.11, F41C6.13, F41D9.t3, F41F3.10, F42A8.4, F42A9.13, F42A9.6, F42C5.16, F42D1.5, F42D1.7, F42G4.10, F42H10.13,
F43C9.6, F43H9.3, F44A6.3, F44A6.5, F44B9.11, F44E2.4, F44E5.4, F44E5.5, F44E7.17, F44E7.4, F44E7.9, F45D3.14, F45D3.15, F45D3.16, F45D3.4, F45D3.7, F45D3.8, F45E1.1, F45E1.2, F45H7.12, F45H7.15, F46B6.15, F46C5.11, F46C5.12, F46E10.3,
F46F2.10, F46F2.12, F46F2.9, F46F3.10, F46G11.14, F46G11.19, F46G11.t1, F46G11.t2, F46H5.2, F47B8.10, F47D12.3, F47D12.7, F47D12.9, F47E1.15, F47E1.9, F47F2.1, F47F2.8, F47F2.9, F47F6.13, F48A11.4, F48B9.10, F48C11.5, F48D6.5, F48D6.6, F48E3.11,
F48F7.5, F48G7.4, F49C12.4, F52B10.18, F52B10.19, F52D10.12, F52D10.7, F52E1.2, F52H2.14, F52H2.t1, F53B2.5, F53B3.5, F53C11.5, F53E10.1, F53F10.7, F53F8.10, F53H2.3, F54C9.12, F54C9.14, F54C9.16, F54C9.17, F54C9.9, F54D5.18, F54D5.21, F54D5.22,
F54D5.5, F54D5.9, F54E4.11, F54E4.14, F54E4.17, F54E7.10, F54E7.11, F54F2.13, F54H12.9, F55A11.1, F55A11.10, F55A11.11, F55C5.12, F55C5.13, F55C5.14, F55C5.16, F55C7.2, F55C9.12, F55C9.3, F55C9.5, F55D1.1, F55H12.7, F56A12.8, F56A8.3, F56B3.11,
F56C11.5, F56C11.7, F56C9.10, F56F10.2, F56F3.10, F56F3.11, F56F3.14, F56H6.1, F56H6.17, F56H6.2, F56H9.2, F57A10.2, F57B10.17, F57C2.5, F57G12.1, F57G12.10, F57G12.4, F57G12.6, F57G12.8, F57H12.10, F58A3.6, F58B4.10, F58B4.9, F58B6.1, F58G1.11,
F58G1.12, F58H1.21, F58H1.23, F59B10.7, F59C12.6, F59C6.15, F59C6.18, F59C6.19, F59E11.7, fah-1, fan-1, farl-11, fasn-1, fau-1, fbxa-168, fbxa-3, fbxa-61, fbxb-57, fbxb-58, fbxb-85, fbxb-96, fbxc-19, fbxc-44, fbxl-2, fbxl-3,
fdx-2, fib-1, fip-5, fipr-21, fis-2, fkb-5, fkh-7, fln-2, fox-1, frpr-13, frpr-15, ftt-2, fubl-3, fum-1, fust-1, fzr-1, fzy-1, gap-2, gar-3, gbb-1, gclm-1, gcy-31, gei-6, gex-3, gfat-1,
gfi-3, glam-1, glb-22, glct-3, glct-5, glf-1, glit-1, gln-1, gln-3, glr-4, gly-12, gly-16, gly-20, gmap-1, gmd-2, gmps-1, gpap-1, grd-10, grd-13, grd-14, grd-17, grd-3, grd-4, grd-5, grk-1,
grl-10, grl-31, grld-1, grsp-3, gst-20, gst-27, gstk-1, gtnt-13, gtnt-14, gtnt-30, gtnt-34, gtnt-37, gtnt-4, gtsf-1, H01A20.2, H01A20.4, H01A20.5, H03A11.11, H04M03.11, H06I04.8, H06I04.9, H08J11.4, H09I01.2, H12D21.10, H12D21.17,
H12I13.5, H13N06.2, H13N06.8, H14A12.8, H19M22.4, H19M22.8, H21P03.7, H21P03.8, H22K11.8, H23N18.5, H37A05.6, H40L08.2, H40L08.6, H41C03.3, H42K12.3, hach-1, haf-3, hat-1, hch-1, hcp-6, hel-1, hex-3, hir-1, his-17, his-24,
his-3, his-31, his-32, his-37, his-4, his-5, his-59, his-6, his-60, his-61, his-62, his-67, his-68, his-8, hlh-11, hlh-30, hmg-1.1, hmg-1.2, hmgs-1, hog-1, hpo-2, hpo-9, hpr-17, hrpa-1, hrpk-1,
hsp-1, hsp-110, hsp-3, hsp-60, hsp-90, hsr-9, htz-1, hyls-1, icd-1, icd-2, icp-1, idhg-1, ifb-1, ifbp-1, ife-4, ifet-1, iff-2, ify-1, igcm-2, igdb-3, ile-2, ilys-3, ima-1, imb-3, immt-1,
imp-2, ins-24, ins-39, ints-1, ints-4, inx-13, ipla-2, ipla-6, irx-1, jac-1, jhdm-1, jmjd-1.2, jmjd-4, jtr-1, jun-1, K01A11.8, K01A2.10, K01A6.14, K01A6.t1, K01B6.8, K01G5.10, K02A4.10, K02A4.4, K02A4.7, K02A4.9,
K02A4.t2, K02B9.7, K02B9.8, K02D10.4, K02E10.4, K02E10.6, K02F2.11, K02F3.2, K03H9.8, K04A8.11, K04A8.17, K04B12.2, K04B12.8, K04F10.7, K04G2.14, K04G7.1, K05C4.2, K06A4.t1, K06A5.10, K06H6.2, K06H6.6, K07C10.t1, K07D4.2, K07E3.4, K08B12.6,
K08B12.7, K08B12.8, K08B5.7, K08F11.6, K08F11.7, K08F8.11, K08F8.13, K08F8.8, K08H2.7, K09C8.11, K09C8.t1, K09E4.4, K10B3.5, K10D2.5, K10D6.15, K10D6.23, K10D6.3, K10H10.11, K10H10.14, K11D12.11, K11D2.4, K11H12.12, K11H12.13, K11H12.8, K12D12.5,
K12G11.7, K12G11.9, K12H4.5, kbp-4, kel-3, kin-1, kin-14, kin-20, kin-29, klc-1, klp-18, krr-1, kynu-1, lact-8, larp-1, ldb-1, ldh-1, lec-4, lect-2, let-607, let-630, let-70, lfi-1, lgg-1, lgg-2,
lias-1, lido-1, lido-7, lig-4, lin-14, lin-22, lin-28, lin-36, lin-38, lin-39, lin-42, lin-49, lin-53, lin-54, lin-59, lin-66, lin-9, linc-108, linc-114, linc-125, linc-143, linc-33, linc-43, linc-47, linc-54,
linc-7, linc-78, linc-84, linc-91, linc-92, lir-1, LLC1.120, lmtr-3, lon-3, lpd-7, lpr-3, lpr-4, lsm-7, lst-4, M01E5.8, M01E5.t1, M02F4.t1, M02F4.t2, M03A1.8, M03C11.3, M106.6, M110.11, M163.17, M163.19, M195.2,
M195.5, M28.13, M7.15, M79.5, maa-1, mab-21, madd-3, madf-11, madf-2, magu-2, malt-1, mans-2, mans-3, math-33, max-1, mboa-2, mca-1, mce-1, mcm-2, mcrs-1, mct-4, mdh-1, mdl-1, mdt-1.2, mdt-19,
mdt-6, mec-9, meic-1, met-1, metl-1, metr-1, mev-1, mex-1, mex-5, mfb-1, mfsc-1, mfsd-11, mgrn-1, micu-1, mif-4, mig-22, mig-38, mig-5, mir-2, mir-229, mir-241, mir-353, mir-354, mir-4929, mir-51,
mir-52, mir-53, mir-54, mir-55, mir-5549, mir-5595, mir-56, mir-58.1, mir-64, mir-65, mir-66, mir-79, mir-8204, mir-8209, mir-90, misc-1, miz-1, mlcd-1, mlk-1, mma-1, mnk-1, mog-4, mog-5, mogs-1, mom-5,
mpk-2, mrck-1, mrg-1, mrpl-28, mrpl-37, mrpl-45, mrpl-49, mrps-28, mrps-7, mtcu-2, mtm-3, mtrr-1, mtss-1, mut-15, mvk-1, myrf-1, myrf-2, nac-2, nap-1, nas-10, nasp-2, natb-1, natc-1, ncs-2, ncx-4,
ndab-2, ndk-1, ndua-8, ndub-3, ndub-7, nduc-2, nduf-11, nduf-2.2, ndx-8, nekl-3, nep-1, nep-26, nep-5, ngat-1, nhl-2, nhr-105, nhr-114, nhr-116, nhr-119, nhr-127, nhr-137, nhr-139, nhr-140, nhr-141, nhr-142,
nhr-145, nhr-152, nhr-155, nhr-168, nhr-169, nhr-175, nhr-177, nhr-179, nhr-19, nhr-23, nhr-237, nhr-25, nhr-251, nhr-256, nhr-260, nhr-265, nhr-270, nhr-3, nhr-32, nhr-34, nhr-44, nhr-46, nhr-47, nhr-48, nhr-49,
nhr-56, nhr-57, nhr-58, nhr-60, nhr-61, nhr-66, nhr-68, nhr-75, nhr-77, nhr-81, nhr-89, nhr-90, nhr-94, nhx-4, nipi-3, nlp-24, nlp-27, nlp-31, nlp-32, nlp-33, nlp-34, nmad-1, nmat-2, noah-1, nol-10,
nol-58, nola-3, nos-3, nosr-1, npa-1, npp-18, npp-27, npp-3, npp-6, npp-7, npp-8, npr-23, nra-2, nrde-2, nrde-3, nrde-4, nspc-17, nssp-48, nssp-53, nstp-3, nstp-8, ntl-11, ntl-2.1, ntl-4, nuo-1,
nurf-1, oac-28, oac-35, oac-51, oac-60, obr-4, ocr-2, ogdh-2, ogt-1, olrn-1, osr-1, otub-2, pab-2, pabp-2, pals-27, panl-3, par-1, par-2, par-3, pbo-6, pbrm-1, pbs-7, pck-2, pcn-1, pct-1,
pde-12, pde-4, pdhk-2, pdi-3, pdtf-1, pfd-1, pgm-1, pgm-2, pgph-3, phdh-1, pho-10, pie-1, pigl-1, pigm-1, piit-1, pinn-1, pir-2, pix-1, plk-2, plrg-1, pms-2, pmt-1, pmt-2, pole-1, polh-1,
pph-4.1, ppk-3, ppm-1.A, ppm-2, pqbp-1.2, pqn-21, pqn-39, pqn-51, pqn-59, pqn-72, pqn-87, praf-3, prk-1, prkl-1, prmt-4, pro-1, prp-19, prp-40, prp-8, prx-1, pry-1, pssy-1, ptps-1, ptr-15, ptr-18,
ptr-4, ptrn-1, puf-9, pxn-1, R01E6.19, R02D5.15, R02D5.16, R02D5.17, R02D5.18, R02D5.20, R02D5.21, R02D5.22, R02D5.23, R03A10.14, R03A10.5, R03D7.12, R03D7.14, R03E9.7, R04A9.t1, R04E5.9, R04F11.10, R04F11.14, R04F11.15, R04F11.16, R04F11.19,
R04F11.2, R04F11.25, R04F11.5, R05D7.2, R05D7.9, R05F9.15, R05G6.5, R06C1.4, R09E12.9, R106.8, R107.5, R10D12.13, R10D12.8, R10E11.10, R11.t1, R11.t2, R11.t3, R12B2.6, R12E2.14, R12E2.15, R12E2.18, R13.6, R13A5.16, R13A5.7, R148.5,
R151.11, R151.12, R166.10, R90.12, rab-1, rab-10, rab-14, rab-18, rab-30, rab-5, rab-7, ragc-1, ram-2, rbc-1, rbc-2, rbd-1, rbf-1, rbg-3, rbm-26, rbr-2, rcor-1, rec-8, ret-1, rfc-4, rga-1,
rgef-1, rgs-4, rgs-7, rheb-1, rig-6, riok-1, rmd-2, rme-4, rml-3, rml-4, rml-5, rnf-1, rnf-121, rpa-2, rpac-19, rpb-11, rpb-7, rpl-10a, rpl-11.2, rpl-12, rpl-15, rpl-18, rpl-18A, rpl-21, rpl-22,
rpl-23, rpl-24, rpl-28, rpl-29, rpl-3, rpl-31, rpl-35, rpl-35A, rpl-36, rpl-36A, rpl-37A, rpl-39, rpl-4, rpl-41.2, rpl-5, rpl-6, rpl-7A, rpl-9, rpn-3, rpn-9, rpr-1, rps-10, rps-11, rps-12, rps-14,
rps-15, rps-15A, rps-17, rps-19, rps-20, rps-23, rps-24, rps-26, rps-27A, rps-28, rps-3A, rps-4, rps-5, rpsa-1, rpt-1, rrf-3, rsl-24D1, rsp-6, rsp-7, rsr-1, ruvb-2, sac-2, saeg-1, sahd-1, sams-1,
sams-3, sao-1, sas-4, sas-5, scc-2, scd-1, sco-1, scpl-3, scpr-1, sdha-1, sdz-5, sec-15, sec-24.1, sec-61.B, sec-61.G, sec-62, seip-1, serp-1.1, sesn-1, set-16, set-17, set-2, set-21, set-26, set-4,
sftd-3, simr-1, sip-1, ska-1, ska-3, skn-1, skr-1, skr-19, slc-25A21, sls-2.1, sls-2.2, sls-2.4, sls-2.8, sls-2.9, sly-1, sma-9, smp-2, smr-1, sms-2, smu-1, snap-1, snr-4, snrp-3, snrp-40.1, snu-13,
snx-17, somi-1, sor-3, spas-1, spat-1, spat-3, spc-1, spcs-2, spd-5, spe-39, spe-48, spgt-1, spig-18, spig-20, spk-1, spl-2, spn-4, spr-2, spsb-1, sqd-1, sqrd-1, sqt-3, sqv-4, srap-1, srbc-4,
sre-1, sre-23, srgp-1, srh-16, srh-2, srh-23, srh-24, srh-307, srh-89, sri-5, srlf-1, srlf-36, srpa-68, srpr-1.1, srv-7, ssb-1, ssup-72, str-7, subs-4, sucl-1, sup-1, sup-5, sup-6, supr-1, svh-5,
swp-1, swsn-3, swsn-7, swt-5, swt-6, syf-2, sym-1, sym-4, syx-5, syx-6, szy-20, T01B6.5, T01B6.6, T01B7.5, T01C8.9, T01D1.4, T01D1.8, T01G1.2, T01G1.6, T01G1.7, T02E1.2, T02E1.9, T02E9.13, T02E9.9, T03A1.5,
T03F6.6, T03F7.14, T03F7.8, T03G6.1, T04C10.7, T04C10.8, T04C12.14, T04C12.15, T04C12.18, T04C12.24, T04C9.1, T04C9.2, T04C9.7, T04F8.13, T04F8.2, T04G9.4, T05A10.8, T05A6.10, T05A6.15, T05C12.14, T06C12.16, T06D8.9, T06E8.4, T06H11.17, T06H11.18,
T06H11.t2, T07A5.1, T07D3.12, T07D3.2, T07D3.9, T07F10.3, T07G12.3, T07H3.9, T08A9.13, T08A9.17, T08A9.t1, T08B6.64, T09A12.1, T09B4.21, T09B4.5, T09B4.t2, T09E11.3, T09F5.1, T10B9.11, T10B9.12, T10E10.11, T10G3.3, T13C5.6, T13E5.1, T13G4.1,
T13H10.16, T13H2.9, T14B1.1, T14B4.13, T14B4.14, T14B4.15, T14B4.17, T14F9.13, T14F9.2, T14F9.8, T14F9.t1, T15D6.5, T19A6.1, T19B10.2, T19B4.8, T19C11.1, T19C3.11, T19C4.24, T19C9.10, T19C9.11, T19E7.26, T19F4.5, T19F4.7, T20D4.13, T20F10.2,
T21B10.4, T21B6.11, T21B6.14, T21E12.6, T21E12.7, T22D1.20, T22E6.1, T23F11.10, T23F6.3, T23G4.127, T23G7.2, T24A6.1, T24B8.12, T24B8.22, T24B8.4, T24B8.7, T24C12.3, T24D5.9, T24H10.11, T25B9.8, T25B9.9, T25C12.8, T25D10.10, T25D10.9, T26A8.4,
T26A8.6, T26G10.1, T27A10.11, T27A10.6, T27A3.12, T27A3.9, T27A8.8, T27C5.12, T27E4.17, T27E9.2, T27F6.10, T28B11.1, T28B11.10, T28B11.12, T28B11.13, T28B11.14, T28B11.17, T28B11.18, T28B11.22, T28B8.1, T28B8.11, T28C12.10, T28D6.5, taf-4, tag-10,
tag-123, tag-124, tag-273, tag-280, tag-281, tag-294, tag-340, tag-52, tag-65, tag-96, tasp-1, tat-4, tatn-1, tba-2, tba-8, tbg-1, tent-5, thoc-7, tim-1, tin-9.1, tlk-1, tlp-1, tmbi-4, tmed-10, tmem-107,
tomm-20, top-2, tos-1, tpa-1, trap-1, trap-2, trap-3, tre-1, tres-1, trm-2A, trpp-9, tsp-21, tsr-2, ttc-17, ttc-4, ttc-7, ttll-5, ttr-15, tts-1, tub-2, twf-2, twk-13, twk-18, twk-39, twk-43,
twk-5, txdc-12.1, txt-11, uba-5, ubc-25, ubc-3, ubc-7, ubq-1, ubql-1, ubr-4, ubxn-3, ucr-1, ufbp-1, uggt-1, ugt-13, ugt-60, unc-108, unc-115, unc-16, unc-18, unc-23, unc-31, unc-33, unc-4, unc-40,
unc-5, unc-62, unc-83, unc-84, uncp-18, usp-14, usp-4, VB0365.1, vdac-1, ver-3, VF15C11L.1, vgln-1, vha-13, vha-15, vha-8, vha-9, vhp-1, vig-1, vnut-1, vps-32.1, vps-36, vps-4, vps-60, vps-72, W01A11.1,
W01A11.11, W01A11.14, W01A11.17, W01A11.18, W01A8.10, W01C8.10, W01D2.3, W01D2.9, W01G7.4, W01H2.11, W02C12.4, W03C9.5, W03C9.9, W03F8.4, W03G11.16, W03G11.18, W03G11.t1, W04C9.4, W04D12.1, W04D12.2, W04H10.1, W04H10.6, W05B2.8, W05B5.1, W05H9.3,
W06B11.7, W06B11.9, W06H8.12, W06H8.14, W06H8.17, W06H8.5, W06H8.6, W08E12.7, W09D6.5, wac-1.1, wapl-1, WBGene00013099, WBGene00015973, WBGene00016041, WBGene00017953, WBGene00021803, WBGene00195249, wdr-62, wee-1.3, wht-7, wip-1, wrm-1, wrt-10, wrt-3, wrt-5,
wshc-2, wts-1, wve-1, wwp-1, xbp-1, xbx-6, xnd-1, Y105C5A.1268, Y105C5A.1271, Y105C5A.1272, Y105C5B.1414, Y106G6A.6, Y106G6A.7, Y106G6H.16, Y111B2A.12, Y111B2A.32, Y111B2A.33, Y111B2A.34, Y119D3B.12, Y11D7A.3, Y15E3A.13, Y15E3A.15, Y15E3A.8, Y17D7C.3, Y17G9B.5,
Y18D10A.3, Y18D10A.4, Y18H1A.16, Y22D7AL.10, Y22D7AL.11, Y24D9A.10, Y24D9A.6, Y24D9A.9, Y24F12A.1, Y25C1A.8, Y2H9A.4, Y37A1B.330, Y37A1B.331, Y37A1B.332, Y37A1B.333, Y37A1B.336, Y37A1B.337, Y38A10A.10, Y38E10A.17, Y38F2AR.16, Y39A1A.28, Y39B6A.43, Y39E4B.6, Y39G10AR.11, Y39G10AR.9,
Y39G8B.2, Y40B1A.5, Y41C4A.11, Y41C4A.23, Y41C4A.24, Y41C4A.9, Y41D4B.4, Y42A5A.12, Y43B11AR.7, Y43F8B.2, Y43F8B.6, Y43F8C.22, Y43F8C.3, Y44E3A.1, Y45F3A.1, Y47D3A.14, Y47G6A.18, Y48B6A.18, Y48B6A.21, Y48B6A.23, Y51A2D.18, Y53C12B.1, Y53F4B.47, Y53F4B.48, Y54E10BR.2,
Y54F10AL.1, Y54G11A.2, Y54G2A.67, Y54G2A.76, Y55D5A.8, Y55F3AR.2, Y55F3BR.15, Y55F3BR.19, Y56A3A.33, Y57A10A.38, Y57A10A.41, Y57E12AL.1, Y57E12AL.6, Y57G11A.225, Y57G11C.1135, Y57G11C.3, Y57G11C.5, Y59A8B.37, Y62F5A.13, Y65A5A.1, Y65A5A.25, Y65A5A.26, Y65A5A.27, Y65A5A.t1, Y65A5A.t4,
Y65B4BL.11, Y65B4BR.10, Y66D12A.26, Y67D8A.6, Y67D8A.7, Y67H2A.2, Y6D1A.2, Y71A12B.12, Y71A12B.26, Y71A12B.28, Y71A12C.2, Y71F9AL.19, Y71F9AL.9, Y71F9AM.7, Y71F9AR.9, Y71G12B.31, Y71G12B.35, Y71H2AM.20, Y74C9A.6, Y75B12B.11, Y75B12B.12, Y75B8A.23, Y75B8A.31, Y75B8A.49, Y76B12C.6,
Y77E11A.23, Y77E11A.7, Y79H2A.13, Y82E9BR.27, Y82E9BR.3, Y82E9BR.30, Y87G2A.1, Y87G2A.18, Y97E10AL.4, Y97E10AR.1, Y97E10AR.6, yap-1, ZC123.5, ZC123.9, ZC155.2, ZC190.11, ZC247.7, ZC334.14, ZC455.14, ZC455.t1, ZC504.13, ZC504.9, ZC506.1, zfp-1, zfp-3,
zig-10, zip-1, zip-2, zip-4, zip-9, ZK1098.13, ZK112.4, ZK1128.7, ZK1128.9, ZK1193.8, ZK1193.9, ZK1251.15, ZK1290.13, ZK1290.21, ZK1307.1, ZK1321.4, ZK154.5, ZK154.t5, ZK180.5, ZK20.8, ZK20.9, ZK228.3, ZK228.t1, ZK265.10, ZK265.11,
ZK377.13, ZK380.t2, ZK381.35, ZK381.36, ZK381.37, ZK381.39, ZK381.43, ZK381.45, ZK381.48, ZK381.50, ZK381.53, ZK381.56, ZK381.57, ZK381.59, ZK381.60, ZK470.2, ZK484.6, ZK525.5, ZK525.8, ZK546.19, ZK593.13, ZK593.14, ZK593.3, ZK622.4, ZK622.8,
ZK622.t1, ZK669.9, ZK673.2, ZK697.16, ZK757.8, ZK792.10, ZK822.8, ZK829.13, ZK829.7, ZK858.6, ZK899.10, ZK899.9, ZK899.t1, ZK930.13, ZK938.11, ZK970.10, ZK973.19, ZK994.7, ZK994.t1, ZK994.t2, ztf-11, ztf-27, ztf-29, ztf-7, zzz-1
